Set: heteroduplex
Species: Homo sapiens
Database: Harmonizome dataset GeneRIF Biological Term Annotations
Set type: biological term
Association: gene-biological term associations from literature-supported statements describing functions of genes
Measurement: association by literature curation

Genes (8):
MLH1, PCNA, RNASEH1, MSH2, F8, DMD, HAS2, LHFPL5
